PD228355
Homo sapiens, Probes & Drugs

Targets (19):
- ALDH1A1 (aldehyde dehydrogenase 1 family member A1): biochemical pActivity 5.0
- ALOX15 (arachidonate 15-lipoxygenase): biochemical pActivity 5.5
- AMPC: biochemical pActivity 4.05
- BLM (BLM RecQ like helicase): biochemical pActivity 4.7
- CASP1 (caspase 1): biochemical pActivity 4.6
- FBXO3 (F-box protein 3): biochemical pActivity 4.8
- FFP: biochemical pActivity 4.54
- GAA (alpha glucosidase): biochemical pActivity 5.1
- HSD17B10 (hydroxysteroid 17-beta dehydrogenase 10): biochemical pActivity 4.5
- HTT (huntingtin): biochemical pActivity 4.8
- KDM4E (lysine demethylase 4E): biochemical pActivity 5.75
- KMT2A (lysine methyltransferase 2A): biochemical pActivity 4.6
- L3MBTL1 (L3MBTL histone methyl-lysine binding protein 1): biochemical pActivity 4.65
- MAPT (microtubule associated protein tau): biochemical pActivity 4.9
- MEN1 (menin 1): biochemical pActivity 4.6
- RECQL (RecQ like helicase): biochemical pActivity 4.55
- RORC (RAR related orphan receptor C): biochemical pActivity 4.85
- TGR: biochemical pActivity 4.55
- THRB (thyroid hormone receptor beta): biochemical pActivity 4.7
